Transcription factor: Cux2 (cut-like homeobox 2)
Species: Mus musculus
Database: TransmiR v3, ChIP-seq

Level 1: binding at a predicted promoter (2):
- mmu-mir-6236
- mmu-mir-7219
